Organism: Homo sapiens
Source: Harmonizome dataset Pathway Commons Protein-Protein Interactions
Set type: interacting protein
Association: protein-protein associations from low-throughput or high-throughput protein-protein interaction data
Measurement: association by data aggregation

Genes (548):
HSPA8 HDLBP DDX3X HEY1 LSM14B SF3B5 TFAM HNRNPM SRSF5 HMMR RPL23 CNOT12 APP TMPO CCNL1 ZC3H18 MTREX RPL24 RPS2 RPA1 MARCKS SUB1 BANF1 MAZ CSNK2A2
HIRIP3 CDK11B CDC23 SFPQ HOXC9 GLUD1 XPA PTBP1 SACK1D XRN2 THRAP3 CNBP PNN USP39 RCBTB1 SNRNP35 HNRNPK RYBP SLIRP RFC4 U2AF1 RTCA POLR2E POLR3D GRWD1
UBC TMED10 ACTR1A RPS28 DEK TRMT61A POLR3F ZC3H15 RNF167 TIAL1 VAT1 PABPN1 RFC2 EWSR1 BCAS2 NXF1 HNRNPA0 LSM3 TUBB TOPBP1 HNRNPD MRPL22 ARL1 TCOF1 DIS3
POLDIP3 PCGF5 DDX55 ARK2N HNRNPAB H1-5 RNPC3 VHL ILF2 ADD3 HAGHL SEPTIN9 DNAJC9 RPUSD2 RAB10 EFTUD2 SRP14 TNPO2 MAP4 ANAPC10 MYBBP1A AUTS2 ZC3HAV1 GTPBP4 YBX3
RECQL RBFOX2 DEDD NCOR1 TSLIG2 GEMIN5 RPS8 RPL11 METTL17 H1-10 SGPL1 YAF2 THOC2 DDX18 CRCP KMT2A RRP1B WDR5 SRP19 PRPF19 HSPA1B HIKESHI DDX6 TNFRSF14 TF
NOP9 GPC4 RPL22 RPS4X ERI1 SQSTM1 PCGF3 CAD POLR2A BRF2 IGF2BP3 GSTP1 STAU1 EIF3B PECR RABAC1 CDK11A XPO5 RFC5 TNRC6C RING1 ILF3 METTL16 SYNCRIP PDCD6
FBL MRPS23 RPL3 NUP155 STRAP EXOSC2 RPL35 EXOSC5 NKX2-1 CSNK2A1 DIS3L2 RPA3 RPS27 NUP50 HNRNPH2 UPF1 MSX1 HADHB ZNF768 TRMT112 RPL26L1 EFCAB14 MAP7D2 NKAPD1 TXN
H1-0 MYH10 PCBP2 ZFP91 TRMT6 RPS24 GRB7 NONO COL1A1 RPS18 PIP4K2B COIL UHRF1 GPATCH2 CSTF2 SSBP1 ELAVL1 TSLIG3A MRPS9 POLG2 SRSF4 MOGS DDB1 PIP4K2A RNASEH1
RPL17 DDB2 ZC2HC1A TRAF6 COA5 NUDT21 ABL1 MGME1 YKT6 POLR3E SKA3 RTRAF LIG3 PPIL1 CTCF NUSAP1 FIP1L1 NUCLEOLIN IGF2BP2 SERPINE1 XRCC5 SRSF3 POLR3B KHDRBS1 PARP2
COX5B RPS4Y1 DDX17 SEC16A TUBA1A EXOSC9 SNRPE MED30 PIP4K2C PAK5 NSUN4 MYL6 DNAJA2 MSH3 EXOSC1 RPS14 TIMM44 RPL30 RPS23 RPL26 RFC3 WDR41 CDC42 RBMX DES
CCDC86 LRRC59 RAN USP10 DCAF7 EXOSC6 MRM1 MZT2B TOP3A CSE1L EXOSC4 ARL8B EHHADH GPRASP2 LUC7L2 NAA38 PRPF31 ZNF687 BCL7C H1-4 CDH1 RBM19 PARP1 DTYMK RPS15A
RPS13 CTPS1 SMARCAL1 NOL7 RBM14 SND1 RPL23A SRRM1 SRSF7 ESS2 KLF16 RPL38 HMGB1 LDHB CSNK2B XPO1 G3BP2 MYL12A HNRNPLL POLR2H DDX21 SDC2 PDCD7 PRC1 GTF2I
BET1 MORF4L2 HMGB3 CPSF7 IGF2BP1 PATZ1 DDX1 FUBP3 GCN1 CLASP1 TSLIG3B FBRSL1 LENG1 NEFM NRP1 HNRNPF CEP55 HNRNPR YBX1 U2AF2 RAE1 RPA2 TRIM33 RAC3 MOB4
PRMT1 PSPC1 HNF4A ILK TARDBP EIF2S3 CPSF6 PTBP3 NACA THAP11 TOP1 CIRBP IPO5 HNRNPA1 ACLY GTSE1 RPL32 FBRS TMEM214 EPB41L2 ESRP2 SRSF2 HSP90AA1 SDAD1 HNRNPA2B1
FIS1 POLB TERF2 RPL27A SMARCB1 RPL36A H4C6 RPS3 MSH2 PRKDC RPS3A NKAP TSC22D1 SRI BYSL EPB41 TFPI SNX3 RNMT TRIM56 CHAF1A PCBP1 DYNLL2 CSDE1 EPB41L5
SPATS2L CAMSAP3 RFC1 SRSF6 EIF4H TAF15 ASF1A YIPF1 TFCP2 BACH1 MSH6 HNRNPU TIA1 CAPRIN1 HNRNPL STRBP CUL2 RPRD1A HNRNPDL GFAP WDR48 HMGB2 SEC24B FARP1 RPS10
EIF2S1 BCR ASPH LYZ PATL1 FLYWCH1 XRCC6 SSRP1 G3BP1 RER1 RAB8B H1-2 CGGBP1 MKI67 DUS3L CELF2 ANXA2 POLR3C CCNL2 EXOSC10 TUBA1C RTCB CMAS CDC20 POLR3A
H1-3 ATIC HOXB9 RPS25 SF3B2 C19orf53 RAB23 RPS11 RPL35A SRP9 CFL1 DAZAP1 ZMAT5 RPL8 MRPS2 RBM4 RPS19BP1 PNKP PEG10 TNPO1 MRPL11 PTRH1 GDF15 CASP4 HNRNPC
MSANTD4 GRSF1 LSM6 PES1 LAMA5 SART1 SMARCA5 HSPA9 XRCC1 FUS ASH2L PRRC2C POLRMT RAB1A CDK2 ATG12 AP3B1 HNRNPA3 POLG KHSRP LSM1 SNRPA NSUN2 HNRNPH3 POLR1D
RPL19 NOLC1 SRSF1 GNL3L LUC7L3 CELF1 BRD2 RPS9 LLGL2 MED8 TRMT2A RPS4Y2 HEXIM1 TP53 HOXC8 IER3IP1 RAMAC RBM10 SNAP29 LSM2 EIF2S2 MPHOSPH10 GIPC1 MARK2 HNRNPH1
C1orf35 SNRNP200 LIN28B RPS29 PLRG1 RPS26 MPG DHX9 HADHA CENPV POLR1C PLS3 RPL31 RBM3 RPS7 SAP30BP TFB2M HOXA9 CDC5L ARCN1 EXOSC7 KIFC1 ZNF787 SNRPD3 RPS6
FUBP1 EIF2AK2 RPUSD3 LRPPRC EIF3J IMP3 LSM14A RBM39 ALYREF UPF2 SSB RBM42 SAP18 DDX28 RNF111 MAGED1 RNF2 TSLIG3C TRIP11 GATAD2A TTN DDX5 LUC7L

Gene set: CCDC59
coiled-coil domain containing 59.  (NCBI Entrez Gene Database, 29080)
Link: http://www.ncbi.nlm.nih.gov/gene/29080
